Compound: BRASSININ
Species: Homo sapiens
Database: Probes & Drugs

Targets (5):
- FTL (ferritin light chain): biochemical pActivity 4.5
- MAPT (microtubule associated protein tau): biochemical pActivity 4.45
- MEN1 (menin 1): biochemical pActivity 4.72
- IDO1 (indoleamine 2,3-dioxygenase 1): biochemical pActivity 4.01
- KMT2A (lysine methyltransferase 2A): biochemical pActivity 4.72
